Organism: Homo sapiens
Source: Harmonizome dataset TargetScan Predicted Nonconserved microRNA Targets
Set type: microRNA
Association: target gene-microRNA associations predicted using nonconserved miRNA seed sequences
Measurement: association by computational motif search

Genes (189):
P2RY1, FCRL4, PRELID2, TRMT10A, AUH, TKTL2, MCM9, KLHL4, RPS27A, PTPRC, NDUFAF4, RBM12B, GDF3, PRKG1, DAZ4, DAZ1, PLN, DAZ2, DAZ3, SCCPDH, DYNC2LI1, SNX24, MTRNR2L4, UGT2A1, ATP1A2,
CTSO, GDPD4, SNX4, TRHDE, UGT2A2, RFC3, NDUFB6, ZNF660, LONP2, ZNF268, GUF1, DFFA, DDHD1, PUM2, FHIP1A, RNF10, PHF8, SULT2A1, RPL35A, ZNF850, GPRASP1, ZNF473, TMEM87A, SLC9A2, PRICKLE1,
XAF1, PRR23A, IBSP, SMC3, IQCH, TYW5, SLC25A5, USP48, TSTD3P, SDR9C7, SYNPO2, RUFY1, SCUBE3, FCRL1, RDH11, KRTAP24-1, CTBS, PTGR1, TYRP1, GABRA2, FAM43B, MRC1, TRMT1L, TRPC3, DNM3,
GYS2, PLIN2, OPA3, DOC2A, EDNRB, PDK3, CPA3, AQP4, RBM34, ZNF182, INF2, PCYOX1L, NOSTRIN, THSD7A, RTKN2, AKAP11, ZCCHC9, SCUBE2, CNOT7, FAS, PARD3B, GDNF, VPS33A, CD24, CDKN2B,
STMP1, TEX9, CFAP44, ORMDL1, MAP3K21, KLHDC7A, MAP3K1, ALG14, MAOA, ACAD8, ADAM18, RBM26, MXRA7, SARAF, PRPF38A, BRAP, PDE7B, FBXO47, C9orf72, UGT3A1, CYP1A1, MYH15, PDE12, PANK2, RAB29,
TBC1D3B, NEK3, ARHGAP11A, ARSJ, DNAI4, GCFC2, SRP9, PPT2, SORCS1, FAM13C, ARL5A, VIRMA, MRPL34, COL8A2, ATP5MG, ELMOD2, CRISP2, IQCJ, NRAS, PTTG1IP, ATP6V1A, XCL1, MAPK1, ZNF385B, SLC35F4,
PDCL, NME9, CLEC2B, HADH, DORIP1, NAALADL2, ZNF24, CTXN2, IL22RA2, ATRNL1, MRPL45, LAMA4, ODF2L, ZNF655, SNAP91, SLC26A4, ISG20, ALG10, CYP4F8, MITF, TIMM10B, PTPN11, FUNDC2, TRAF6, DPY19L4,
AKNA, C3orf38, DNAJC21, PPP2R2A, A2ML1, SH3BGRL, CCDC126, SRRT, LDOC1, PABPC1L2A, EP400, CLEC4E, MED28, GUCY1A1

Gene list: hsa-miR-196a
Link: http://www.targetscan.org/cgi-bin/targetscan/vert_70/targetscan.cgi?mirg=hsa-miR-196a
